diphosphoinositol-polyphosphate diphosphatase activity (GO:0008486)
Mus musculus, miEAA, GO Annotations indirect mature

microRNAs (5):
mmu-miR-19b-3p, mmu-miR-340-5p, mmu-miR-26a-5p, mmu-miR-3065-5p, mmu-miR-301b-3p
